developmental and epileptic encephalopathy 28
Danio rerio, Alliance of Genome Resources disease annotations

A developmental and epileptic encephalopathy characterized by onset in the first months of life of refractory seizures, severe axial hypotonia, and profoundly impaired psychomotor development that has material basis in homozygous or compound heterozygous mutation in the WWOX gene on chromosome 16q23.

Identifier: DOID:0080452
Synonyms: DEE28; early infantile epileptic encephalopathy 28; EIEE28
Parent terms: is a early infantile epileptic encephalopathy; is a autosomal recessive disease; is a developmental and epileptic encephalopathy
Evidence codes: IEA electronic annotation

Associated genes (1):
- wwox (WW domain containing oxidoreductase): implicated via orthology, IEA based on WWOX (Hsa)
